Organism: Drosophila melanogaster
Source: Alliance of Genome Resources curated wild-type expression

Genes expressed here (29):
- Arf1 (ADP ribosylation factor 1): (adult stage, immunohistochemistry) PMID:24707047
- lz (lozenge): (embryonic stage 10, in situ reporter) PMID:11404479
- upd3 (unpaired 3): (adult stage, in situ reporter) PMID:15857916; (adult stage, in situ reporter) PMID:12967563; 1 more
- dpp (decapentaplegic): (adult stage, in situ reporter) PMID:21962711
- eater (eater): (second instar larval stage, in situ reporter) PMID:21809435; (third instar larval stage, in situ reporter) PMID:21809435
- Ppn (Papilin): (embryonic stage 14, RNA in situ) PMID:12666201; (embryonic stage 13, RNA in situ) PMID:12666201; 1 more
- crq (croquemort): (embryonic stage 15, in situ reporter) PMID:20708591; (embryonic stage 16, immunohistochemistry) PMID:8630729; 18 more
- Idgf3 (Imaginal disc growth factor 3): (larval stage, immunohistochemistry) PMID:26694862; (larval stage, in situ reporter) PMID:26694862
- He (Hemese): (third instar larval stage, in situ reporter) PMID:15381778; (adult stage, in situ reporter) PMID:25160612
- srp (serpent): (first instar larval stage, in situ reporter) PMID:19934223; (embryonic stage 16, in situ reporter) PMID:19934223; 67 more
- Col4a1 (Collagen type IV alpha 1): (adult stage, in situ reporter) PMID:25417159; (larval stage, in situ reporter); 3 more
- Hml (Hemolectin): (pharate adult stage, in situ reporter) PMID:19829691; (pharate adult stage, in situ reporter) PMID:19934223; 77 more
- Hmu (Hemomucin): (adult stage, protein function) PMID:8662683; (adult stage, immunohistochemistry) PMID:8662683
- LanB1 (LanB1): (embryonic stage 17, RNA in situ) PMID:1425586; (embryonic stage 13, RNA in situ) PMID:1425586; 4 more
- asrij (asrij): (wandering third instar larval stage, immunohistochemistry) PMID:22110713; (pupal stage P5(ii), immunohistochemistry) PMID:22110713; 45 more
- ytr (yantar): (wandering third instar larval stage, RNA in situ) PMID:15302597
- NimC1 (Nimrod C1): (third instar larval stage, western) PMID:17363253; (larval stage, immunohistochemistry) PMID:17363253
- 5-HT2B (5-hydroxytryptamine (serotonin) receptor 2B): (adult stage, western) PMID:26974346
- ush (u-shaped): (embryonic stage 11, immunohistochemistry) PMID:11404479; (late extended germ band stage, immunohistochemistry) PMID:11404479; 8 more
- Pxn (Peroxidasin): (early third instar larval stage, in situ reporter) PMID:19934223; (pharate adult stage P14, in situ reporter) PMID:19934223; 54 more
- RhoL (Rho-like): (embryonic stage 7, RNA in situ) PMID:8816799; (embryonic stage 14, RNA in situ) PMID:8816799; 17 more
- LanA (Laminin A): (embryonic stage 15, RNA in situ) PMID:1425586; (embryonic stage 13, RNA in situ) PMID:1425586; 4 more
- Hn (Henna): (adult stage, western) PMID:26974346
- gcm (glial cells missing): (embryonic stage 17, in situ reporter) PMID:12810602; (embryonic stage 4, in situ reporter) PMID:11955438; 27 more
- Tig (Tiggrin): (embryonic stage, immunohistochemistry) PMID:7924982; (embryonic stage 12, RNA in situ) PMID:7924982
- Pvr (PDGF- and VEGF-receptor related): (embryonic stage 17, immunohistochemistry) PMID:15056618; (embryonic stage 16, immunohistochemistry) PMID:15056618; 2 more
- 5-HT1B (5-hydroxytryptamine (serotonin) receptor 1B): (adult stage, western) PMID:26974346
- daw (dawdle): (adult stage, in situ reporter) PMID:21962711
- LanB2 (Laminin B2): (embryonic stage 16, RNA in situ) PMID:1425586; (embryonic stage 17, RNA in situ) PMID:1425586; 3 more

Further genes annotated to more specific terms (231):
aay, AdamTS-A, Adgf-A, AhcyL2, alpha-Est10, alpha-Est7, Ance-4, ApepP, Arf6, ArgRS, atos, Atox1, betaTub60D, bin3, Btk, bwa, C1GalTA, CaBP1, CalpB, car, Cat, CDase, CecA1, CecA2, CecB,
CG10214, CG10286, CG10413, CG10467, CG10602, CG10621, CG1092, CG11151, CG11714, CG11791, CG14253, CG14629, CG15695, CG15739, CG1637, CG17065, CG17109, CG17110, CG17752, CG1847, CG18549, CG2003, CG2915, CG31337, CG31431,
CG32486, CG3829, CG42460, CG4829, CG5397, CG5828, CG5853, CG5854, CG5958, CG6726, CG6738, CG6769, CG7860, CG7943, CG8036, CG8112, CG8289, CG8665, CG8745, CG9119, CG9171, CG9338, CG9416, CG9743, Chd64,
cib, Cipc, ClC-b, Cndp2, Cortactin, cpb, crp, Csas, CtsL1, cv-d, Cyp310a1, Cyp9f3, Cyt-b5-r, DIP-delta, dor, dpr17, dpy, drpr, ERp60, fat-spondin, Fatp3, fbp, Fer1HCH, Fer2LCH, Fhos,
Fkbp14, Fkbp59, fok, galectin, Gapdh1, Gasp, Gbp1, gcm2, Gip, GlcAT-P, Glt, Glut4EF, GstE12, Gtpx, Haspin, hb, heix, hemo, Hexo2, hook, Hr3, Hrs, Hsf, Hsp26, Hsp83,
IBIN, Idgf6, ItgaPS4, Kr, l(1)G0196, l(3)mbn, lectin-37Db, Lectin-galC1, Lime, Lsp1gamma, mamo, Manf, Mcad, Mcr, Men, Men-b, Mes2, MESR3, MFS12, MFS15, Mlf, mrva, msn, MsrA, mthl10,
Mvl, mys, N, nAChRalpha2, nAChRbeta3, nemy, Nhe2, NimC4, Nplp2, NtR, Osbp, P5cr-2, pall, Past1, Pde1c, peb, Pepck1, Pfrx, PH4alphaEFB, phu, Picot, Plod, PPO1, PPO2, PPO3,
prc, Prx2, Prx6c, qsm, Rab5, Rab7, Rab8, Rac1, ref(2)P, Rift, scb, scf, sd, Sec24CD, sel, sgl, shep, shv, sima, Sirup, skl, slp1, sn, Snx1, SPARC,
Sply, spz, Sr-CI, stac, svr, Swip-1, Syx7, Tep1, Tep2, Tep3, Tep4, TM4SF, Treh, Tsp2A, Tsp42Ef, Ttd14, tup, Ugt317A1, Ugt37D1, Ugt50B3, Vha68-2, VhaAC39-1, vkg, vsg, wash,
wg, Xbp1, yki, zfh1, Zip99C, ZnT63C

Structure: hemocyte
Blood cell of the circulatory system that is involved in the cellular immune response. It expresses Hemese, a pan-hemocyte marker (Tattikota et al., 2020).
Identifier: FBbt:00005063
Synonyms: haemocyte
Parent terms: is a somatic cell; part of circulatory system
Child terms with annotated genes: embryonic/larval hemocyte (248); lymph gland derived hemocyte (5); plasmatocyte (120); crystal cell (117); sessile hemocyte (3)
